Disease: spinocerebellar ataxia 14
Species: Xenopus tropicalis
Database: Alliance of Genome Resources disease annotations
Description: An autosomal dominant cerebellar ataxia that is characterized by progressive ataxia, dysarthria and dysphagia, has material basis in mutation in the PRKCG gene.
Identifier: DOID:0050964
Synonyms: PRKCG-related condition; PRKCG-RELATED DISORDERS; SCA14; spinocerebellar ataxia type 14
Parent terms: is a autosomal dominant cerebellar ataxia
Evidence codes: IEA electronic annotation

Associated genes (1):
- prkcg (protein kinase C gamma): implicated via orthology, IEA based on PRKCG (Hsa), Prkcg (Mmu)
